Organism: Mus musculus
Source: Enrichr library MGI Mammalian Phenotype 2017
Set type: genes associated with a phenotype

Genes (13):
- Fgf5 (fibroblast growth factor 5)
- Sox18 (SRY (sex determining region Y)-box 18)
- Corin (corin, serine peptidase)
- Ophn1 (oligophrenin 1)
- Krt27 (keratin 27)
- Pkp3 (plakophilin 3)
- Atp7a (ATPase, copper transporting, alpha polypeptide)
- Fgf20 (fibroblast growth factor 20)
- Tmem79 (transmembrane protein 79)
- Tgm3 (transglutaminase 3, E polypeptide)
- Runx3 (runt related transcription factor 3)
- Acer1 (alkaline ceramidase 1)
- Sox2 (SRY (sex determining region Y)-box 2)

Gene list: MP:0000402 abnormal zigzag hair morphology
